Transcription factor: FOXD4 (forkhead box D4)
Species: Homo sapiens
Database: ChEA3, ARCHS4 co-expression library
Content: the 300 genes whose expression follows the factor's most closely across public RNA-seq samples

Co-expressed genes (300):
ZNF648, SPDYE14, CHCHD2P4, FOXD4L1, GABARAPL3, ZNF646P1, DNM1P17, ATP5F1AP8, OR4C15, MTCYBP9, FOXD4L3, DDX11L5, ELOA2, CLEC20A, OR4A17P, MTND3P21, RPS27P22, SLC2AXP1, SOX3, MROH3P, RPS3AP2, FTLP16, USP17L10, OR4K7P, MYT1,
CRIPTOP5, FLYWCH1P1, MAGEB6B, SEMA5B, PCDHB14, COL9A2, EIF2S2P5, EVI5L, KHDRBS3, FCGR1BP, UQCRC2P1, OR10H3, EIF1P6, TMEM114, RPS24, TENT5D, SAGE2P, SIRPB3P, IRX3, NEFL, HSPA12A, NPDC1, CBLL2, TRPC6P1, OR10Z1,
FRG1HP, GFRA3, NEFM, CBX4, IRX5, PCGF2, SORD, DDX18P1, DNM1P46, RECQL4, YBX1, NPBWR2, DND1, CBX3P7, TREHP1, OR2W4P, RPL22L1, OR9I2P, KRT8P35, ESRRG, SRRM3, RNF187, TARDBPP1, GRIN2D, USP41P,
RPL37, CIR1P1, BARX1, OR10J4, KRTAP24-1, SLC5A4P1, TRAP1, OR2AG1, OR4K6P, SPDYE19P, GPRASP3P1, RPL36A, OPALIN, OR3A5P, TSSK5P, NOC2L, NXPH4, CITED4, FTHL18P, APC2, AIMP1P2, MRPS35P2, SINHCAFP3, PPP2R2B, RPS15AP38,
ELAVL2, TUBA1C, CSRNP2, NF1P11, PIP5KL1, STRCP1, B3GALT6, DHFR, ZC2HC1A, RPS27P14, KRT8P51, MEN1, CELF5, OR6C4, FOLH1, SAPCD2, KLHL8, SIGLEC18P, HNRNPL, CNIH2, JAG2, U2AF2, ZNF804B, RPS27AP2, DGKE,
CKMT1A, MED6P1, CBX8, THRAP3P1, CACTIN, MVK, CEP295NL, ZNF629, GRM1, STMN2, RNFT1P2, CSNK1D, UBAP2L, SOX12, NETO1, ZNF436, GFOD3P, ALYREF, SERTAD4, CNNM2, SMIM13, PRICKLE4, EMILIN3, MAGEA3, KLHL18,
ELOA3BP, XKR4, VARS1, RPS17, MAPK12, DKC1, SETP14, RPS3AP42, UBE2M, UBE2S, MDC1, ATAD3A, RABL6, PYCR1, EPN1, PSG2, PI4KAP2, HDGF, EEF2K, SERP1, OR52J2P, CBX3P5, MTMR4, USP27X, TONSL,
RPS13P2, PRPF19, STAG2, TRIM28, ZNF598, GTF2IRD1, SLC18A1, LRRC59, MAP6, NOP14, HLA-DQB2, JPT1, OR6S1, RASGEF1C, SMARCA4, POLR3H, PRRC2A, PDAP1, PIK3R2, RPL9, CELSR3, NUTM2B, RPL13A, TRAPPC4, ZNF123P,
MTND5P18, KIAA0930, FZR1, ZNF302, RRP1B, NDUFV3, BOP1, CACNA1E, NCOR2, INPP5E, AP1S1, NLGN3, CHRNA4, IRAK1, HES4, SNHG33, SRSF12, PKMYT1, TTBK2, CAMSAP3, C2CD4D, GPAA1, NDN, METRN, NRP2,
HTR3B, EFCAB14P1, SLC25A12, MAGEA2, STEAP2, NKX3-1, RPL6, RPL13AP25, CYP19A1, OR1A2, CAP1, GDF11, FOXD4L4, RPL37A, EDF1, ESPNP, RELL2, TTLL12, ZMYND19, FKBP4, ANO8, SAPCD2P4, LARP1, H2AX, PPP1R10,
KPNB1, MLLT1, UCHL1, PRPH, FAM86B3P, NCAPGP2, CDT1, TAOK2, SURF6, LONP1, GCN1, BMP8B, EIF4G1, NOS1AP, CSNK1E, USP9YP35, NCAPD3, DUS1L, RING1, TRIM41, CSAG3, TMEM121B, ZNF692, MYH13, RUNDC1,
BAZ1B, DPYSL4, LRFN4, FABP7P2, RPL13, SLC25A10, HAUS6P2, OR13C6P, IRX4, MAZ, QSOX2, ACACA, DONSON, ADRB2, LINGO1, B2M, OR1L8, NFS1, LMNB2, HES5, ZNF503, MAGEF1, THEM7P, MTMR7, LSM14B
